Organism: Rattus norvegicus
Source: miEAA, GO Annotations indirect mature

microRNAs (18):
rno-miR-1-3p, rno-miR-100-5p, rno-miR-124-3p, rno-miR-151-5p, rno-miR-193b-3p, rno-miR-195-5p, rno-miR-19b-3p, rno-miR-200a-3p, rno-miR-21-3p, rno-miR-21-5p, rno-miR-223-3p, rno-miR-29b-3p, rno-miR-30a-3p, rno-miR-378a-3p, rno-miR-383-5p, rno-miR-672-5p, rno-miR-99a-5p, rno-miR-99b-5p

microRNA set: cell-cell junction (GO:0005911)
